dendrite terminus
Homo sapiens, Harmonizome dataset COMPARTMENTS Text-mining Protein Localization Evidence Scores

A structure at the distal end of a dendrite adapted to carry out a specific function, e.g. dendriole. (Gene Ontology, GO_0044292)

Set type: cellular component
Association: protein-cellular component associations from automated text-mining of biomedical literature
Measurement: association by text-mining

Genes (43):
FRMPD4 MAPK8IP1 SEMA3F FEZF2 RAB17 CALB1 CALB2 MARCHF7 LIMK2 SNCB MATN3 GRM1 LHB DCX PCSK7 ARHGEF7 STMN2 BDNF CNOT2 LIMK1 GRM2 MRAP ISL1 BSN GRIA4
RELN TRPC1 SLC2A2 HTR1A TNS1 GRM5 MAG RICTOR SDF4 MAP2 CHAT GAD2 PVALB SYN1 RDX EPB41 MSN APP
